# ZNF528 (zinc finger protein 528)

Organism: Homo sapiens
Source: ChEA3 tissue library, endocrine glands
Content: genes co-expressed with the factor in samples of this tissue

Co-expressed genes (300):
ZNF208, CCDC171, ZNF780B, ZNF577, NXNL2, LONP2, ZNF254, MX2, CCDC30, SLC35A5, MED14, CSMD1, PPIL4, BNIPL, RIC8B, THEMIS, KRT26, UGT1A4, MTND2P31, ZNF699, AC006499.6, ATRIP, OR4L1, SERPINB13, CYP4F30P,
RP5-1121H13.1, CDKL4, KARS1P3, KIRREL2, TREX1, CHAD, NAT16, CCDC15, UPK3BL1, ZNF362, MTCO1P11, ASMT, RP11-713H12.1, RP11-452N17.1, CASK, CEP68, RPL21P18, RP11-577H5.5, LSM6, TP53AIP1, RP4-775C13.1, SRPK3, ACAA2, GP5, RPL7AP14,
RASGRP4, CTD-2206N4.4, CTB-50L17.14, KYNU, SLC6A14, RP11-343C2.9, RP11-402K9.1, LRRC36, ELMOD1, CAPN12, HNRNPA1P3, PMP2, TRAPPC4, BRICD5, PARP8, TMEM106A, RP5-1063M23.3, SLC11A2, HOOK3, ASAH2B, PCDHGA6, CTD-3088G3.8, EFNA1, KBTBD2, AKR1B10,
CEP44, CNOT11, EEF1AKMT3, IL15, KBTBD12, RP11-730A19.5, ZNF835, ZNF544, CCDC146, ZNF561, VNN2, PPP1R13B, COMMD1, MYORG, C11orf98, TTC7B, HOATZ, JCAD, BPIFB1, FABP2, TANC1, RND1, KARS1, AP006285.1, AP006285.2,
TCAF2, KRABD5, TBP, THAP6, COG8, NCDN, AC005154.7, CEACAM5, AC012454.4, AC016582.2, DNASE1, VPS53, RP11-302B13.5, ATRX, RP1-3E10.2, ZNF549, FGD5, ZNF558, AGBL3, IRAK4, ACOT11, RPS3AP46, ARHGEF38, SMAD5, PDCD6IPP2,
ABCC6, RNF141, SKA1, RP11-613M5.2, SCN2B, AMER2, TBC1D32, CRABP2, CTD-2553L13.7, NDUFB4P6, GK5, CEBPA, RP11-317B17.4, DAND5, AC022210.2, ZC3H6, ZNF85, AC104058.1, IKBKB, TTC19, NIBAN3, ZNF251, RP11-376N17.4, TMC2, SEZ6,
AC011816.1, MFN1, CROCCP2, ANKRD44, TMEM105, AMN1, VIPR2, ANKDD1A, AC007679.4, PIH1D2, GUSBP1, NDUFA3P2, RP11-1348G14.1, RP3-388M5.8, AL645728.1, KLF2P4, ATXN3, RRAS, CCNI2, LRIG3, CTC-470E21.1, RP11-477L16.2, FGD5P1, ZFP64, C2CD3,
TNRC6B, RP11-427P5.2, ZNF471, PGA3, DUXB, PEX2, OR52B6, MKRN5P, LPCAT3, NMNAT1P1, ZNF91, PRORSD1P, GAPDHP39, ZNF354B, MCPH1, CDH3, KIF13A, RP11-201O14.2, CCDC170, ZNF676, RP11-384L8.2, SLC2A3P2, ATRAID, NRDE2, RHOXF2B,
POMK, RPL21P13, NKTR, RP11-342L8.2, FCHO1, DPH6, OLAH, ADRA1A, DDX19A, RP11-848G14.5, ICE2, PPP3CA, A2ML1, RP11-220I1.4, RIC3, DMD, RP11-71H17.1, ZNF707, HYDIN2, TMEM91, MYO9A, MVB12A, PTPN2, SEC61G, ERVW-1,
HLA-DQA1, AC004953.1, AC007312.3, GTPBP8, PRMT8, RPS6P20, RGS16, ADH7, ALG9, OR52B5P, RPS12P10, HTR1DP1, SULT1B1, DOCK3, TOP1, OR11Q1P, PIP5KL1, TMEM117, UTRN, WARS1, CDON, ENTPD1, FARP1, RP11-291L19.1, PCM1,
PDILT, RP11-106E7.1, RP11-655B23.1, RP11-15J10.9, ZNF462, BAZ2B, MTATP6P2, CPLANE1, RP11-927P21.8, RP11-95J11.1, NEK10, INTS3, MGA, SLC2A6, PLBD1, PSMF1, RP1-134O19.3, MAB21L3, MS4A2, CTD-2007H13.1, ZNF585B, RPL23AP40, CDCA4P1, TMEM134, RP5-1173P7.1,
RP11-320P11.1, MAPKAPK5, AP000769.1, RP11-407P2.1, AC124312.1, LRRK1, EFHC1, MACF1, PDS5A, ZNF595, STK33, RILPL2, CCDC51, MRPS33P2, SLC35A3, CEP43, GXYLT2, SPTLC3, RP11-124L9.2, FPR2, MGAT4C, MARVELD2, KB-1562D12.2, BMP2KL, BEST1
